# Carnosine

Organism: Homo sapiens
Source: Harmonizome dataset CTD Gene-Chemical Interactions
Set type: chemical
Association: gene-chemical associations by manual literature curation
Measurement: association by literature curation

Genes (12):
- CRP (C-reactive protein)
- TNF (tumor necrosis factor)
- MPO (myeloperoxidase)
- APP (amyloid beta precursor protein)
- HSPA1B (heat shock protein family A (Hsp70) member 1B)
- IL6 (interleukin 6)
- CASP3 (caspase 3)
- FOS (Fos proto-oncogene, AP-1 transcription factor subunit)
- CYP2E1 (cytochrome P450 family 2 subfamily E member 1)
- CCL2 (C-C motif chemokine ligand 2)
- CAT (catalase)
- IL10 (interleukin 10)

Link: http://ctdbase.org/detail.go?type=chem&acc=D002336
